Organism: Homo sapiens
Source: ChEA3 tissue library, heart
Content: genes co-expressed with the factor in samples of this tissue

Co-expressed genes (300):
NBPF9, GSTA10P, SLC18A1, IL7, CACNB4, MICOS10-NBL1, TMEM266, GMFG, ZNF66, ANKRD20A19P, AP002962.1, GNB1L, MAB21L3, ATP7A, TXNL1, NTAN1, SLC43A2, CCDC88B, ZNF675, RAB4B, FAM117A, PTK2B, RINT1, PLPP5, TMEM161B,
PTPN2, ZNF90, DDX10, CRTC2, CYSLTR1, TENT5C, INPP5B, KCNE4, NBEAL2, COG1, POLI, PCID2, EPHB4, CHD7, ECHDC1, GATD1, PAXBP1, NPRL3, HLA-DQA1, VPS37A, VPS29, GSTT1, NBR1, FAM53B, PLIN5,
PSMD14, LTBP3, KCTD20, SUPT4H1, RB1, CCT7, CA1, SLC2A14, NAA15, H4C3, PGM5P2, ELOVL5, GATAD2A, CHD1, WBP4, CKAP2, PIKFYVE, PTGES3, RAB11FIP1, SNRPD3, LPGAT1, CTC1, ATP6V0D1, KREMEN1, STARD9,
RRAS, SIAE, SNRK, NDUFV3, C19orf25, MTND5P29, GNL3LP1, TUBAP2, PRSS27, MNDA, MTND5P11, SELENOF, SPACA6, CEP126, PRPSAP1, ZNF567, WDR83, EXD3, GAPDHP67, RP11-278L15.6, SHLD2P2, CXCR2P1, ENKUR, RP11-209M4.1, RPS7P1,
CXorf38, BIRC2, ANKFN1, RAC3, EPOR, FAAP24, CLEC4E, ZNF257, BTK, UTP23, LIMS3, ZNF417, STEEP1, WDR54, CYP4F3, FBXO41, NAMPTP1, AOPEP, RP11-307A17.2, COL9A1, RRP1, LMTK1, ABCB10, ADAP1, LRRC37A3,
RESF1, TGS1, C17orf75, P2RX1, DCDC2, PDE11A, ITPKC, RAB11FIP4, RHBDD1, R3HCC1L, GTF2H2C, FAR2P2, IFT81, NRF1, ZNF891, UPF3B, GCA, TOM1L1, ZNF282, RHPN2, EVA1C, MACIR, LRBA, FER, UBXN11,
KCTD21, RC3H2, MICALL2, ADNP2, FERMT3, D2HGDH, MCTP1, MEMO1, GNAO1, SMARCC2, ASPA, PLEKHM3, AP1M1, ZNF382, PHF8, AXIN1, PCLAF, ZNF142, ZC3H7B, PTPRJ, ZC3H4, TUBG1, SRCAP, PEX6, AMT,
PLEK, FDPS, TNFRSF1B, TUT7, PTPN11, HACD2, NRGN, ATP5MC3, RIF1, ILF3, PGD, PLEKHG3, NHSL3, FGFR1OP2, PLEKHJ1, PPBP, WDR7, KCNJ5, FZR1, UBE2W, TLE3, SAR1A, RAP2B, HBG1, EIF4G3,
SLC45A4, PTPRC, FYB1, C3orf62, PAQR5, EPHA7, SELENBP1, ZNF160, RHOF, STK17A, FBRS, RP11-286N22.8, TMT1A, YBX1, RNF24, PSMC2, REPS2, SEMA4B, LOC102724594, KIF2A, P2RY1, JAM2, SRSF8, PCSK6, BRWD1,
SYNE1, FCGR2A, RNF14, BCOR, MTPN, MAU2, SNAP23, SH3BP5, SHOC2, IRS2, MAP3K7CL, KIAA2013, DOCK8, RP11-812E19.12, VN1R13P, RP11-322A17.3, RP11-797H7.6, TRGJ1, TRGJ2, IFNA17, OR6Q1, RP11-468N14.5, RP11-419C19.1, OR4C2P, RP11-983G14.5,
AC010492.5, AC069157.1, FAM218BP, IGHVII-78-1, RP11-15D14.1, RP11-321E2.6, RP11-419N10.6, RP11-485B17.3, AC092601.1, AC009947.5, AC083760.1, CTA-369K23.1, RP11-208C17.4, RPL30P1, RP11-362B23.1, CDY19P, DAZ3, GS1-383H3.6, IFNA10, RAB9AP2, RAB9AP5, RNF19BPX, RP11-1325J9.1, RP11-162D9.1, RP11-407N17.2,
RP11-539E17.3, RPL35AP18, SLC9B1P1, RP11-569H17.1, TRAJ51, RP11-157F24.1, MTND5P3, SFTPA3P, RP4-630C24.1, MTCO2P31, HNRNPDLP1, MRPS17P5, TRBV7-7, RP11-213L8.1, OR4X1, MTCYBP27, RP11-360K13.2, IFNWP9, FTH1P9, BNIP3P31, LSP1P3, RP11-362M19.1, RP11-654C22.1, RP11-666A1.7, AC017019.1

Transcription factor: GFI1B (growth factor independent 1B transcriptional repressor)
